Organism: Mus musculus
Source: ChIP-Atlas target genes
Method: ChIP-seq peaks within 1 kb of the transcription start site, averaged over public experiments; at most 1,000 genes are listed

Genes ranked by mean peak score (1000):
Sp2, Gatad2a, Asmt, Abhd2, Rab5b, Osbp, Slc39a3, Nlk, G3bp1, Khsrp, Hjurp, A730008H23Rik, Dcaf7, Gm5165, Tom1, Flad1, Oasl1, Hnrnpl, Rfx1, Ankhd1, Sp1, H1f2, Sharpin, Maf1, Fbh1,
Ankrd16, Rab11b, Mtmr12, Plag1, Pabpn1, Slc25a25, Zfp687, H3c6, Eif2ak3, Atp5f1b, Prkaca, H1f3, Trp53bp1, Rpe, Gm2a, Ensa, Kmt5c, Nfatc2ip, Tepsin, Ndufaf8, Gm51425, Jpt2, H2bc6, Plekhf2, Paip2b,
Syncrip, H1f4, Dynlt2a2, Dynlt2a3, Canx, H3c15, H3c14, Mtf2, Ap2a1, Nr2c2, Dnm2, Ankrd54, Tpmt, Kdm1b, Rhpn2, Pigm, Hnrnpc, Elmo2, Tcte3, Pim1, Traf2, Cfap20, Ermardl2, Ermardl1, Stt3a,
Atp5f1e, Nabp1, Tmem123, Rab40c, Naa60, Tnrc6b, Mis12, Derl2, Kat6b, Hinfp, H2bc22, H2ac22, Kdm4b, Evi5l, Aktip, Map3k3, Ermard, Tmem60, Phtf2, Acsl1, Pknox1, Hbp1, H2ac18, H3c7, Pkd1,
Dcun1d4, Rnf5, Pwwp2a, Tmcc1, H4c11, Abcb9, Nfe2l1, Ripk2, Mrtfa, Zfp868, Tcerg1, Tom1l2, Drc3, Zfp654, Cggbp1, Cyth2, Mief1, Tpst2, Pcgf5, Zfp143, Usp12, Mon1b, Sec23a, Rc3h1, Pdp1,
Fubp3, Ntmt1, Ubxn6, Hdgfl2, Yju2b, Inip, Myo10, Tomm40, Sspn, Fam76a, Cic, H4c3, Shf, Dnpep, Spsb1, Fmnl3, H2bc9, Dynlt1b, Mta2, Eif4a1, Sertad2, Ppm1b, Ep400, G3bp2, Avl9,
Esd, Slc37a4, Samd4b, Pdk1, H2ac19, Kremen1, Entrep2, H2bc4, H2ac6, Adpgk, Tmem97, Rpl27a, Tbc1d10a, Spp1, Gm6712, Trappc2l, Galns, Nup54, H4c1, H3c1, Gmfg, Herc2, Raly, Snx8, Dcaf15,
Sun1, Sinhcaf, Cnot3, Cpt2, Zbtb9, Tnfaip8, Zfp706, Got1, H2bc18, Tedc1, Maco1, Copz1, Wdr20, Tdrkh, Kansl2, Nemp1, Zdhhc20, Rfx2, Rrbp1, Yars1, S100pbp, Mtch1, Ruvbl2, Gys1, Spring1,
Rnft2, Dctn4, Anapc4, Srpra, Foxred1, Adrm1, Atox1, Cdk2ap2, Actr2, Rbx1, Etfrf1, Dnai7, Zmym2, Rab3d, Cyth1, Msh6, Rab22a, Cbfa2t2, Stk38, Zfyve21, Xrcc3, Spsb3, Nubp2, Rps29, Dop1b,
Rabgef1, Me2, Sp4, Klhl36, Prex1, Napepld, Gxylt1, Rgs12, H4c18, Gpatch2l, Znrf3, Gdpgp1, Cib1, Chaf1b, Ndel1, Stip1, Glrx5, Ppp1r10, Mrps18b, Hip1, H3f3b, Tprg1l, Larp4b, Uvrag, H2bc21,
H2ac21, H2ac20, Kmt5a, Frmd5, Susd6, Itprid2, Inpp5f, Uso1, Wdr82, Acap2, Mbd2, Aacs, Micu1, H3c13, Mtch2, Adss, Add3, Amz2, Arl4a, Get4, Rps20, Chlsn, Nup107, Cnot10, Hnrnpr,
Pole4, Rbm14, Gm21992, Ddx39a, Zfp869, Nmt2, Orai1, Opa3, Cnot1, Uhrf2, Nsun6, Iffo2, Glcci1, Vps26a, Zfpm1, Dazap2, Rock1, Mllt1, H2bc12, H2ac12, Cdc42se2, Iqgap1, Alg11, H4c17, Uba3,
Arl5b, Sfi1, Cst3, Ccsap, Myh9, Abtb1, Snx10, Terf1, Hddc2, Sec31a, Crebrf, Baiap2, Thumpd3, Pccb, Arf2, Metap1, Stk11, Slc15a1, Mafk, Slc25a1, Copg2, Slc19a2, Kif24, Cep152, Kpnb1,
Lrch4, Nck1, Fbxo27, Mphosph8, Spryd3, Atl2, Rab4b, Atp7b, Eef2kmt, H4c14, Aasdh, Setd5, Yif1b, Rer1, Morn1, Chmp5, Bag1, Nudt2, H3c3, Abhd18, H2bc15, H2ac15, Mapk8, Inpp5k, Hmgcs1,
Elac2, Vkorc1l1, Nedd1, Frmd6, Tpcn1, Drc10, Map2k1, Fbxo11, Dbnl, Gtf2h3, Eif2b1, Zcrb1, Pphln1, Spryd7, Mmd, Rapgef6, Megf9, Eif5, Rarres1, Dnajb9, Ppp3ca, Dennd4c, Fam227b, Dtwd1, Mcl1,
Rrm2b, Serinc5, Plrg1, Tsga10, Dhrs11, Clic4, Psen2, Zc3h6, Fzd2, Ahcyl1, Irf2, Lss, Bcl10, Usp28, Pxmp4, Bcas3, Pdpk1, Camta1, Upp1, Zfp367, Cyb5r3, Hemk2, Gas2, Gls, Golga5,
Ost4, Snrpa, Blvrb, BC024978, Mterf1a, Cers5, Cmtr1, Zc3h18, Tbc1d1, Zfand1, Ywhab, Coa4, Usp32, Sptbn4, Amd2, Amd1, Mars2, Limk2, Tfe3, Ulk1, Xpr1, Epn1, Limk1, Glce, Btg1,
Nxt1, Mims2, Pex16, 4930503B20Rik, Zmym5, Pcnx4, Gk5, Qtgal, Eloa, Dnajb5, Slc25a32, Npc2, Isca2, Dcaf13, Ppm1g, Mterf1b, H2bc24, H2bc23, H2ac24, H2ac23, Txn1, Diaph3, Sgtb, Nln, Dnajb1,
Trmt6, Mcm8, Fth1, Gle1, Itga9, Osbpl8, Ctnnbip1, Cmtm6, Gpr155, Psma6, Morc3, Siah1a, Xkr8, Eif4ebp2, Ranbp2, Plekho2, Zswim4, Ippk, Prdm4, Epb41, Rogdi, H4c4, Coa6, Ola1, Mthfd1l,
Phf7, Bap1, Uap1, Cmip, Tpt1, Tbrg4, Sde2, Vac14, Abhd17a, Kif1b, Ccnt1, Slf2, Zdhhc24, Actn3, Katna1, Epc1, Akap8l, Gigyf2, Elavl1, Sdhaf1, Mtpn, Ccnl1, Rcl1, Pdia6, Fancf,
Nop2, Etf1, Cyrib, Ralgapa2, Mfsd8, Lims1, H2ax, Dhx35, Mvk, Mmab, Txn2, Marchf3, Gtpbp4, Zranb3, Rell1, R3hdm1, Smndc1, Abcf3, Slc35e1, Hsdl2, Uqcrfs1, Esyt2, Tmem116, Erp29, Phb2,
Emg1, Fdft1, Rad23b, Mien1, Abcf1, Erlin2, Arih2, Zbtb37, Gpbp1, Ugp2, Map2k4, Bach1, Uba6, Arid3b, Zswim3, Acot8, Med30, Hs6st1, Gmcl1, Prdx3, Cltc, Cops7a, Msmo1, Tfrc, Opn3,
AW549877, Lap3, Abhd11, Akap19, Gpr108, Adam19, Mnd1, Paqr3, Slc35f2, Isca1, Mtmr14, Fbxw7, Ube2c, Porcn, Fam219a, Dnai1, Bard1, Ncapg, Fyn, Irs2, Ilrun, Larp1b, Ccnl2, Atp1b3, Mtmr4,
Tspan14, Ppp1r15b, Avpi1, Slc38a10, Actb, Actr3, Xrcc6, H3c2, Desi1, Cnnm2, Eif2ak4, Psmb2, 6430548M08Rik, Rgl1, Ube2d3, Mapk9, Thap2, Serac1, Gtf2h5, Cep295, Atg16l1, Lnpep, Slc25a42, Man1b1, Prkag1,
Pias1, Ubxn1, Diaph1, Azin1, Snupn, Stk38l, Orc5, Eif1, Rab11fip1, Atp11b, Slc22a5, Arpc5, Ddx24, Ccne1, Pou5f1, Rcor1, Rragc, Crk, Ncapg2, Med17, Usp38, Mlf2, Hint2, Rab14, Stk3,
Atg5, Cebpg, Ccdc85c, Morc2a, Kifc1, Zfp386, Setx, Tubb4b, Wdr45b, H2bc11, H2ac11, Rbbp6, Rbis, Spcs3, Kctd9, Cdca2, Cep70, Katnb1, Ubac2, Spg11, Sfpq, Ifngr1, Rpl37, Stxbp3, Gvin3,
Arpc2, Pcna, Ogfod1, Nudt21, Tmem220, Brpf1, Xrcc4, Tmem167, Ngdn, Cap1, Tprkb, Nat8f1, Fkbp5, Asxl2, Pygl, Sar1a, Herpud1, Ppp4c, Ptbp1, Selenos, Rassf7, Zc3h12a, Hapstr1, Caprin2, Usp8,
Orc4, Mbd5, Swsap1, Hibch, Mtrf1l, Rtraf, Trp53bp2, Rpl31, Oser1, Strada, Skic2, Nelfe, Birc2, Anxa5, 1810062G17Rik, Hsp90aa1, Kifc5b, Mettl23, Fzr1, Baz1b, H3c11, Lrrn2, Mmaa, Rtn4, Rab8a,
Sh3gl1, Dolpp1, Pofut2, Ginm1, Nucks1, Actl6a, Eepd1, Gbf1, Chid1, Uvssa, Topbp1, Ppp1ccb, Ppp1cc, Slc25a28, Tmem87b, Zmym6, Mesd, Qdpr, U2surp, Chd8, Med26, Entpd7, Dennd4a, Capzb, Tmem230,
Hnrnpf, Cox18, Ankrd37, Nolc1, Leprot, Ahsa2, Marchf2, Xpc, Sap30l, Lsm3, Lonp2, Prdm9, Cry2, Rpl27, Epg5, Immt, Impa2, Pank2, Nfkbiz, Prpf8, Zhx1, Tex264, Ppp2r1a, Dido1, Isy1,
Dgke, Lrrfip1, Sptlc2, Trim45, Ddost, Srm, Itga1, Tex14, Tbl2, Nf2, Hibadh, Taf1d, Atp9b, Bkgd, Fam20b, Wbp1l, Rpl23, Lonp1, Homer3, Catsperd, Asns, Ppp1cb, Ptpn1, Clptm1l, Gins4,
Atf7, Marf1, Usf3, Trim24, Gins2, Mthfr, Clcn6, Scrn3, Cirsr, H4c8, Smg1, Zfp148, St3gal1, Smarcd2, Slain2, Gm27021, Emc8, E4f1, Cox4i1, Smu1, Mroh1, Smim14, Sh2b3, Mrpl17, Fbrsl1,
Scai, Utp15, Psmd8, Eapp, Ankra2, Pex10, Tiprl, Sft2d2, Txndc11, Pigg, Rpl18a, Asph, Rbm27, Angel1, Rps21, Ung, Sec61a1, Fem1c, Ccser2, Samtor, Hspa4, Usp20, BC005624, Tnfaip3, Slc18a1,
Atp6v1b2, Copg1, Wipi1, A130010J15Rik, Tgoln2, Tgoln1, Slc30a5, Slc39a14, Ebag9, Nampt, Afg3l2, Ccdc9, Tnip2, Rsbn1, Nt5c3, Stk32c, Prc1, Glrx3, Slc35a1, Tra2b, Zfp7, Dnaja1, Mtfr1l, Mthfd1, Lmbr1l,
Ehbp1, Zfand5, Heatr1, Arih1, Unc50, Coa5, Rmnd1, Rif1, Dcph1, Csgalnact2, Rbm39, Dguok, Rad21, Rfesd, Zfp318, Rxylt1, Rpusd2, Ergic3, 6430550D23Rik, Szt2, Med8, Hspa8, Serp1, Eif2a, Pcf11,
Srsf7, Orc2, Mri1, Mex3c, Tomm20, Tmem126b, Tmbim6, Shmt1, Rab5a, Mfge8, Shld1, Nup214, Ccnt2, Trim41, Slc29a3, Clybl, Tmem39a, Zfp959, Vamp3, Manf, Pdcd11, Mindy2, Atp5mk, H3c8, Slc30a6,
Trmt10c, Man1c1, Aldh3a2, Ssna1, Anapc2, Hspa5, Man1a, Hps5, Gtf2h1, Srebf2, Psph, Cct6a, Usp36, Slc4a7, Xpnpep1, Zfyve27, Ccdc134, Ssu72, Hscb, Chek2, Srsf2, Zfp574, Map3k9, Srfbp1, Mios,
Hif1a, Ppia, Mdc1, Faim, Cpeb3, Tspan17, Pnn, Zfp961, Pin1, Acer3, Sp3, Senp8, Oard1, Nfya, Myo9a, Ints3, Gid8, Gm9222, Ucp2, Cfap97, Plcxd1, Otud6b, Mfsd11, Shprh, Otulinl,
Dcakd, Rnf149, Pygo2, Ubr7, H2bc13, H2ac13, Gon7, Gm20604, Phlda1, Cox7a2, Tvp23b, Oaz1, Fbxl3, Ubr4, Ppp1r2, Skic8, Pitpnb, Naca, Scyl1, Rnf4, Mknk1, Focad, Fau, Crocc, Edem1,
Cpsf1, Adam10, Rpap2, Glmn, Taf12, Anapc10, Abce1, Zc3h15, Tigd2, Psmd14, Picalm, Cenpw, Dusp5, Hnrnpm, Adh5, Bnip3l, Pik3ca, Bbs10, Sesn1, Tax1bp1, Ap1g1, Zfp664, Pip4k2c, Rmp64, Mdfi

Factor: Men1 (multiple endocrine neoplasia 1)
